Gene set: CHEMBL199925 TTD 00003764
Species: Homo sapiens
Database: Enrichr library DSigDB
Set type: genes related to a drug: targets, kinase assay hits, perturbation signatures and literature links
Resource: http://tanlab.ucdenver.edu/DSigDB/DSigDBv1.0/

Genes (18):
SMN2 ESR1 BRCA1 CASP3 ESR2 L3MBTL1 ARNT DCLRE1C SENP6 SENP7 SIX1 TDP1 SMN1 METAP2 RBBP8 TACC3 MAPT BAZ2B
